# leukotriene biosynthesis

Organism: Homo sapiens
Source: HumanCyc, Enrichment Map gene sets

Genes (8):
GGT5, ALOX5, DPEP2, LTA4H, DPEP1, GSTM4, LTC4S, GGT3P

Identifier: 15354
